Organism: Arabidopsis thaliana
Source: Gene Ontology annotations
Aspect: molecular function
Evidence codes: IDA direct assay

Genes annotated directly (1):
- GLB1 (nitrogen regulatory P-II-like protein): enables, IDA PMID:16377628

GO term: acetylglutamate kinase regulator activity
Binds to and modulates the activity of acetylglutamate kinase.
Identifier: GO:0010307
Parent terms: is a kinase regulator activity
